# L-lysine import across plasma membrane

Organism: Gallus gallus
Source: Gene Ontology annotations
Aspect: biological process
Evidence codes: IDA direct assay; IEA electronic annotation

The directed movement of L-lysine from outside of a cell, across the plasma membrane and into the cytosol.

Genes annotated directly (2):
- SLC7A3 (solute carrier family 7 member 3): involved in, IEA
- SLC7A2 (solute carrier family 7 member 2): involved in, IDA PMID:20399881

Identifier: GO:0097639
Synonyms: L-lysine import into cell
Parent terms: is a amino acid import across plasma membrane; is a L-lysine transmembrane transport
